L-lysine catabolic process
Sus scrofa, Gene Ontology annotations

The chemical reactions and pathways resulting in the breakdown of L-lysine.

Identifier: GO:0019477
Synonyms: L-lysine breakdown; L-lysine catabolism; L-lysine degradation
Parent terms: is a amino acid catabolic process; is a proteinogenic amino acid catabolic process
Aspect: biological process
Evidence codes: IBA biological aspect of ancestor; IEA electronic annotation

Genes annotated directly (3):
- AASS (aminoadipate-semialdehyde synthase): involved in, IBA
- LOC100515508: involved in, IBA
- PIPOX (pipecolic acid and sarcosine oxidase): involved in, IBA

Genes annotated directly: involved in, IEA (5):
ALDH7A1, DHTKD1, DLD, ECHS1, GCDH
